# TEAD4 (TEA domain transcription factor 4) (part 6 of 8)

Organism: Homo sapiens
Source: GTRD 20.06
Method: at least one ChIP-seq meta-cluster of the factor in the promoter, -1000 to +100 bp from the transcription start site

Bound genes, continued:
LRATD2, LRBA, LRBA-AS1, LRCH1, LRCH3, LRCH4, LRFN4, LRFN5, LRIG1, LRIG2, LRIG2-DT, LRIG3, LRIG3-DT, LRIT2, LRMDA, LRP1, LRP10, LRP11, LRP11-AS1, LRP12, LRP1B, LRP2, LRP2BP, LRP3, LRP4,
LRP4-AS1, LRP5, LRP6, LRPAP1, LRPPRC, LRR1, LRRC1, LRRC14, LRRC14B, LRRC15, LRRC17, LRRC2-AS1, LRRC20, LRRC23, LRRC24, LRRC27, LRRC28, LRRC31, LRRC34, LRRC36, LRRC37A17P, LRRC37A3, LRRC37A5P, LRRC37A6P, LRRC37B,
LRRC3B, LRRC4, LRRC40, LRRC41, LRRC42, LRRC45, LRRC46, LRRC47, LRRC49, LRRC4C, LRRC51, LRRC52-AS1, LRRC56, LRRC57, LRRC58, LRRC59, LRRC63, LRRC71, LRRC73, LRRC74B, LRRC75A, LRRC75B, LRRC77P, LRRC78P, LRRC8A,
LRRC8B, LRRC8C, LRRC8C-DT, LRRC8D, LRRC8E, LRRC9, LRRCC1, LRRFIP1, LRRFIP2, LRRIQ1, LRRIQ3, LRRK1, LRRK2, LRRN1, LRRN2, LRRN4, LRRN4CL, LRRTM3, LRRTM4, LRSAM1, LRWD1, LSAMP, LSG1, LSM1, LSM10,
LSM11, LSM12, LSM14A, LSM14B, LSM2, LSM3, LSM4, LSM5, LSM6, LSM7, LSM8, LSMEM1, LSP1, LSR, LSS, LTA4H, LTAP1, LTBP1, LTBP2, LTBP3, LTBP4, LTBR, LTC4S, LTF, LTO1,
LTV1, LUARIS, LUC7L, LUC7L2, LUC7L3, LUCAT1, LUM, LUNAR1, LURAP1L, LURAP1L-AS1, LUZP1, LVRN, LY6G5C, LY6G6D, LY6G6F, LY6G6F-LY6G6D, LY6K, LY6S-AS1, LYAR, LYG1, LYL1, LYN, LYNX1, LYPD1, LYPD4,
LYPD5, LYPD6, LYPD6B, LYPLA1, LYPLA2, LYPLAL1, LYPLAL1-DT, LYRM1, LYRM2, LYRM4, LYRM9, LYSET, LYSMD1, LYSMD2, LYSMD3, LYST, LYZ, LZIC, LZTFL1, LZTR1, LZTS1, LZTS2, M1AP, M6PR, MAB21L1,
MAB21L2, MAB21L3, MAB21L4, MACC1, MACC1-OT1, MACF1, MACROD1, MACROD2, MACROH2A1, MACROH2A2, MAD1L1, MAD2L1, MAD2L1BP, MAD2L2, MADCAM1, MADD, MADD-AS1, MAEA, MAF, MAF1, MAFA, MAFB, MAFF, MAFG, MAFK,
MAG, MAGED1, MAGED2, MAGEF1, MAGI1, MAGI2, MAGI2-AS3, MAGIX, MAGOH, MAGOH-DT, MAGOHB, MAGT1, MAHAC, MAIP1, MAJIN, MAK, MAK16, MAL2, MALAT1, MALL, MALRD1, MALRD1-AS1, MALSU1, MALT1, MALT1-AS1,
MAMDC2, MAMDC4, MAML1, MAML2, MAML3, MAMLD1, MAMSTR, MAN1A1, MAN1A2, MAN1B1, MAN1B1-DT, MAN1C1, MAN2A1, MAN2A2, MAN2B1, MAN2B2, MAN2C1, MANBA, MANBAL, MANCR, MANEA, MANEA-DT, MANEAL, MANF, MANSC1,
MAP1B, MAP1LC3A, MAP1LC3B, MAP1LC3B2, MAP1S, MAP2, MAP2K1, MAP2K2, MAP2K3, MAP2K4, MAP2K4P1, MAP2K5, MAP2K5-DT, MAP2K6, MAP2K7, MAP3K1, MAP3K11, MAP3K12, MAP3K13, MAP3K14, MAP3K15, MAP3K2, MAP3K2-DT, MAP3K20, MAP3K21,
MAP3K3, MAP3K4, MAP3K4-AS1, MAP3K5, MAP3K5-AS1, MAP3K6, MAP3K7, MAP3K7CL, MAP3K8, MAP4, MAP4K1, MAP4K2, MAP4K3, MAP4K3-DT, MAP4K4, MAP4K5, MAP6D1, MAP7, MAP7D1, MAP7D2, MAP7D3, MAP9, MAPDA, MAPK1, MAPK10,
MAPK11, MAPK12, MAPK13, MAPK14, MAPK15, MAPK1IP1L, MAPK3, MAPK6, MAPK6-DT, MAPK7, MAPK8, MAPK8IP1, MAPK8IP2, MAPK8IP3, MAPK8IP3-AS1, MAPKAP1, MAPKAPK2, MAPKAPK3, MAPKAPK5, MAPKAPK5-AS1, MAPKBP1, MAPRE2, MAPRE3, MAPT, MARCHF10,
MARCHF2, MARCHF3, MARCHF4, MARCHF5, MARCHF6, MARCHF6-DT, MARCHF7, MARCHF8, MARF1, MARK1, MARK2, MARK2P19, MARK2P5, MARK3, MARK4, MARS1, MARS2, MARVELD1, MARVELD3, MASP1, MASP2, MAST1, MAST2, MAST4, MASTL,
MAT1A, MAT2A, MAT2B, MATCAP1, MATCAP2, MATK, MATN1, MATN1-AS1, MATN2, MATN3, MATR3, MAU2, MAVS, MAX, MAZ, MB21D2, MBD1, MBD2, MBD3L1, MBD4, MBD5, MBD6, MBIP, MBL1P, MBL2,
MBLAC2, MBNL1, MBNL1-AS1, MBNL2, MBNL3, MBOAT1, MBOAT2, MBOAT4, MBOAT7, MBP, MBTD1, MBTPS1, MBTPS2, MCAM, MCAT, MCC, MCCC1, MCCC2, MCEE, MCF2, MCF2L, MCF2L2, MCFD2, MCHR1, MCIDAS,
MCL1, MCM10, MCM2, MCM3, MCM3AP, MCM3AP-AS1, MCM4, MCM5, MCM7, MCM8, MCM8-AS1, MCM9, MCMBP, MCOLN1, MCOLN3, MCPH1, MCPH1-DT, MCRIP1, MCRIP2, MCRIP2P2, MCRS1, MCTP1, MCTS1, MCTS2, MCU,
MCUB, MCUR1, MDC1, MDC1-AS1, MDFI, MDGA2, MDH1, MDH1B, MDH2, MDK, MDM2, MDM4, MDN1, MDP1, MDS2, ME1, ME3, MEA1, MEAF6, MEAK7, MECOM, MECP2, MECR, MED1, MED10,
MED11, MED12L, MED13, MED13L, MED14, MED15, MED15P9, MED16, MED17, MED18, MED19, MED20, MED21, MED22, MED23, MED24, MED25, MED26, MED27, MED28, MED28-DT, MED29, MED30, MED31, MED4,
MED6, MED8, MED9, MEF2A, MEF2C, MEF2C-AS1, MEF2C-AS2, MEF2D, MEG3, MEGF10, MEGF11, MEGF6, MEGF8, MEGF9, MEI1, MEIG1, MEIOB, MEIOC, MEIS1, MEIS2, MEIS3, MELK, MELTF, MELTF-AS1, MEMO1,
MEMO1P4, MEN1, MEOX1, MEP1A, MEPCE, MERTK, MESD, MESP1, MESP2, MEST, MET, METAP1, METAP1D, METAP2, Metazoa_SRP, METRN, METRNL, METTL1, METTL13, METTL14, METTL14-DT, METTL15, METTL16, METTL17, METTL18,
METTL21A, METTL22, METTL23, METTL25, METTL25B, METTL26, METTL27, METTL2A, METTL2B, METTL3, METTL4, METTL5, METTL6, METTL8, METTL9, MEX3A, MEX3B, MEX3C, MEX3D, MFAP1, MFAP2, MFAP3, MFAP4, MFAP5, MFF,
MFF-DT, MFGE8, MFHAS1, MFN1, MFN2, MFNG, MFSD1, MFSD11, MFSD12, MFSD2A, MFSD2B, MFSD6, MFSD6L, MFSD8, MGA, MGARP, MGAT1, MGAT2, MGAT3, MGAT4A, MGAT4B, MGAT5, MGAT5B, MGLL, MGME1,
MGP, MGRN1, MGST1, MGST2, MGST3, MHENCR, MIA, MIA2, MIA2-AS1, MIA3, MIATNB, MIB1, MIB2, MICA, MICA-AS1, MICAL1, MICAL2, MICAL3, MICALL1, MICALL2, MICB, MICOS10, MICOS10-DT, MICOS13, MICU1,
MICU2, MICU3, MID1, MID1IP1, MIDEAS, MIDN, MIEF1, MIEF2, MIEN1, MIER1, MIER2, MIER3, MIF4GD, MIF4GD-DT, MIGA2, MIIP, MILR1, MIMS1, MIMS2, MINAR1, MINCR, MINDY1, MINDY2, MINDY2-DT, MINDY3,
MINK1, MINPP1, MIOS, MIPEP, MIPEPP3, MIPOL1, MIR100HG, MIR103A2, MIR106AHG, MIR1183, MIR1203, MIR1205, MIR1206, MIR1207, MIR1208, MIR1224, MIR124-1HG, MIR124-3, MIR1245B, MIR1249, MIR1250, MIR125B1, MIR1265, MIR1284, MIR1288,
MIR1302-3, MIR130A, MIR130AHG, MIR132, MIR1322, MIR135B, MIR137HG, MIR138-1, MIR141, MIR145, MIR146B, MIR148A, MIR148B, MIR152, MIR153-1, MIR1538, MIR155HG, MIR181A1, MIR181A2HG, MIR181B1, MIR181C, MIR181D, MIR184, MIR187, MIR191,
MIR1915, MIR1915HG, MIR193A, MIR193B, MIR193BHG, MIR194-2HG, MIR199A1, MIR199A2, MIR200C, MIR200CHG, MIR203A, MIR203B, MIR205HG, MIR210, MIR210HG, MIR2113HG, MIR2117HG, MIR212, MIR219A1, MIR219A2HG, MIR222, MIR22HG, MIR23A, MIR27A, MIR298,
MIR300, MIR301B, MIR302A, MIR302C, MIR302CHG, MIR302D, MIR30A, MIR3116-2, MIR3120, MIR3124, MIR3126, MIR3130-1, MIR3131, MIR3139, MIR3142HG, MIR3143, MIR3148, MIR3150BHG, MIR3153, MIR3160-1, MIR3163, MIR3165, MIR3168, MIR3170, MIR3178,
MIR3180-4, MIR3180-5, MIR3181, MIR3188, MIR3189, MIR3190, MIR3193, MIR3195, MIR31HG, MIR320A, MIR320B1, MIR323B, MIR324, MIR325HG, MIR326, MIR346, MIR34AHG, MIR34C, MIR3611, MIR3613, MIR3621, MIR3622B, MIR3651, MIR3659, MIR3659HG,
MIR3661, MIR3663, MIR3667HG, MIR3675, MIR3677, MIR3678, MIR3679, MIR3681HG, MIR375, MIR378A, MIR378D2HG, MIR3912, MIR3913-1, MIR3926-2, MIR3928, MIR3935, MIR3936HG, MIR3939, MIR3945HG, MIR3973, MIR425, MIR4252, MIR4256, MIR4257, MIR4258,
MIR4259, MIR4273, MIR4276, MIR4279, MIR4280, MIR4289, MIR4299, MIR4300HG, MIR4422HG, MIR4423, MIR4425, MIR4432HG, MIR4434, MIR4435-1, MIR4435-2, MIR4435-2HG, MIR4437, MIR4439, MIR4441, MIR4449, MIR4453HG, MIR4458HG, MIR4466, MIR4470, MIR4477A,
MIR4479, MIR4481, MIR4487, MIR4492, MIR4495, MIR449C, MIR4500HG, MIR4503, MIR4505, MIR4510, MIR4512, MIR4513, MIR4515, MIR4519, MIR4521, MIR4522, MIR4525, MIR4527HG, MIR4530, MIR4634, MIR4638, MIR4643, MIR4645, MIR4650-2, MIR4654,
MIR4659A, MIR4659B, MIR4661, MIR4664, MIR4669, MIR4670, MIR4672, MIR4674, MIR4676, MIR4679-2, MIR4681, MIR4690, MIR4696, MIR4703, MIR4706, MIR4710, MIR4715, MIR4716, MIR4727, MIR4729, MIR4733, MIR4733HG, MIR4734, MIR4736, MIR4746,
MIR4754, MIR4756, MIR4757, MIR4766, MIR4770, MIR4773-1, MIR4774, MIR4779, MIR4780, MIR4790, MIR4999, MIR5087, MIR5089, MIR5091, MIR5093, MIR5188, MIR5197, MIR548AG2, MIR548AJ1, MIR548AL, MIR548AM, MIR548AQ, MIR548AU, MIR548H1, MIR548H2,
MIR548H3, MIR548M, MIR548Q, MIR548V, MIR548X2, MIR548XHG, MIR548Z, MIR549A, MIR550A1, MIR550A2, MIR550B1, MIR554, MIR5583-2, MIR5587, MIR5588, MIR563, MIR5684, MIR5694, MIR5695, MIR5696, MIR5698, MIR5699, MIR570, MIR5700, MIR5702,
MIR5707, MIR5708, MIR574, MIR583, MIR584, MIR587, MIR589, MIR591, MIR6068, MIR607, MIR6070, MIR6071, MIR6076, MIR608, MIR6080, MIR6081, MIR6086, MIR6089, MIR6090, MIR6124, MIR615, MIR617, MIR618, MIR623, MIR638,
MIR644A, MIR6718, MIR6737, MIR6738, MIR6757, MIR676, MIR6775, MIR6779, MIR6781, MIR6782, MIR6784, MIR6790, MIR6811, MIR6821, MIR6833, MIR6853, MIR6854, MIR6888, MIR6892, MIR6894, MIR7-2, MIR7-3HG, MIR7111, MIR7153, MIR7155,
MIR7156, MIR7160, MIR759, MIR760, MIR762HG, MIR7702, MIR7845, MIR7849, MIR7850, MIR7973-1, MIR7973-2, MIR7974, MIR7977, MIR8053, MIR8068, MIR885, MIR9-1HG, MIR9-3HG, MIR924, MIR933, MIR942, MIR99AHG, MIRLET7A2, MIRLET7I, MIRLET7IHG,
MIS12, MIS18A, MIS18BP1, MISFA, MISO1, MISP3, MITD1, MITF, MIX23, MIXL1, MKI67, MKKS, MKLN1, MKLN1-AS, MKNK1, MKNK2, MKRN1, MKRN2, MKRN2OS, MKRN3, MKS1, MKX, MLEC, MLF1, MLF1-DT,
MLF2, MLH1, MLH3, MLKL, MLLT1, MLLT10, MLLT11, MLLT3, MLLT6, MLNR, MLPH, MLST8, MLX, MLXIP, MLXIPL, MLYCD, MMACHC, MMADHC, MMADHC-DT, MMD, MME, MMP10, MMP11, MMP15, MMP16,
MMP17, MMP19, MMP2, MMP20, MMP24OS, MMP25, MMP26, MMP28, MMP3, MMP7, MMP8, MMP9, MMRN1, MMRN2, MMS19, MMS22L, MMUT, MN1, MNAT1, MND1, MNMIP1, MNS1, MNT, MOAP1, MOB1A,
MOB3A, MOB3B, MOB3C, MOB4, MOBP, MOCOS, MOCS1, MOCS2-DT, MOCS3, MOGAT1, MOGAT3, MOGS, MOK, MON1B, MON2, MORC2, MORC3, MORF4L1, MORF4L2, MORN1, MORN2, MORN3, MORN4, MOSMO, MOSPD1,
MOSPD2, MOV10, MOV10L1, MPC1, MPC2, MPDU1, MPDU1-AS1, MPDZ, MPG, MPHOSPH10, MPHOSPH10P1, MPHOSPH6, MPHOSPH8, MPHOSPH9, MPI, MPIG6B, MPLKIP, MPND, MPP1, MPP2, MPP3, MPP4, MPP7, MPPE1, MPPED2,
MPRIP, MPV17, MPV17L, MPV17L2, MPZ, MPZL1, MPZL2, MPZL3, MRAS, MRC2, MRE11, MREG, MRFAP1, MRFAP1L1, MRFAP1L2, MRGBP, MRGPRF, MRGPRG-AS1, MRGPRX4, MRI1, MRLN, MRM1, MRM2, MRM3, MRNIP,
MRNIP-DT, MRO, MROH1, MROH2B, MROH6, MROH7, MROH7-TTC4, MROH8, MRPL1, MRPL10, MRPL11, MRPL12, MRPL13, MRPL16, MRPL17, MRPL18, MRPL19, MRPL20, MRPL20-AS1, MRPL21, MRPL22, MRPL24, MRPL27, MRPL28, MRPL3,
MRPL30, MRPL33, MRPL34, MRPL35, MRPL35P2, MRPL36, MRPL37, MRPL38, MRPL39, MRPL4, MRPL40, MRPL41, MRPL42, MRPL43, MRPL44, MRPL45, MRPL46, MRPL47, MRPL48, MRPL49, MRPL50, MRPL51, MRPL52, MRPL53, MRPL54,
MRPL55, MRPL57, MRPL57P8, MRPL58, MRPL9, MRPS10, MRPS11, MRPS12, MRPS14, MRPS15, MRPS16, MRPS17, MRPS18A, MRPS18B, MRPS18C, MRPS2, MRPS21, MRPS22, MRPS23, MRPS24, MRPS25, MRPS27, MRPS28, MRPS30, MRPS30-DT,
MRPS31, MRPS31P5, MRPS33, MRPS34, MRPS35, MRPS5, MRPS6, MRPS9, MRPS9-AS1, MRRF, MRS2, MRTFA, MRTFB, MRTO4, MS4A15, MS4A3, MS4A4A, MS4A6A, MSANTD1, MSANTD2, MSANTD2-AS1, MSANTD3, MSANTD4, MSC, MSC-AS1,
MSH2, MSH3, MSH4, MSH5, MSH5-SAPCD1, MSH6, MSI1, MSI2, MSI2-AS1, MSL1, MSL2, MSL3, MSL3P1, MSLN, MSMO1, MSMP, MSR1, MSRB2, MSRB3, MST1, MST1L, MST1R, MSTO1, MSX1, MSX2,
MT-ATP6, MT-ATP8, MT-CO1, MT-CO2, MT-CO3, MT-CYB, MT-ND1, MT-ND2, MT-ND4, MT-ND4L, MT-ND5, MT-ND6, MT-RNR1, MT-RNR2, MT-TA, MT-TC, MT-TD, MT-TE, MT-TF, MT-TH, MT-TI, MT-TK, MT-TL1, MT-TL2, MT-TM,
MT-TN, MT-TP, MT-TQ, MT-TS1, MT-TS2, MT-TT, MT-TV, MT-TW, MT-TY, MT1E, MT1H, MT1M, MT1X, MT2A, MT3, MTA1, MTA1-DT, MTA2, MTA3, MTAP, MTARC1, MTARC2, MTATP6P14, MTBP, MTCH1,
MTCH2, MTCH2P3, MTCL2, MTCL3, MTCO1P11, MTCO1P15, MTCO1P20, MTCO1P51, MTCO2P20, MTCO3P12, MTCO3P17, MTCP1, MTDH, MTERF1, MTERF2, MTERF3, MTERF4, MTF2, MTFMT, MTFP1, MTFR1L, MTFR2, MTG1, MTG2, MTHFD1,
MTHFD1L, MTHFD2, MTHFD2L, MTHFR, MTHFS, MTHFSD, MTIF2, MTIF3, MTLN, MTM1, MTMR1, MTMR10, MTMR11, MTMR12, MTMR14, MTMR2, MTMR3, MTMR4, MTMR7, MTMR9, MTNAP1, MTND3P1, MTND3P17, MTND4LP1, MTND4P24,
MTND5P33, MTO1, MTOR, MTPAP, MTPN, MTR, MTRES1, MTREX, MTRF1, MTRF1L, MTRFR, MTRR, MTSS1, MTSS2, MTTP, MTURN, MTUS1, MTUS1-DT, MTUS2, MTX1, MTX2, MTX3, MUC1, MUC12, MUC12-AS1,
MUC13, MUC15, MUC20, MUC21, MUC4, MUC5B, MUCL1, MUL1, MUS81, MUSK, MUSTN1, MUTYH, MVB12A, MVB12B, MVK, MVP, MX1, MX2, MXD1, MXD3, MXD4, MXI1, MXRA7, MYADM, MYB,
MYBBP1A, MYBL1, MYBL2, MYBPC1, MYBPC2, MYC, MYCBP, MYCBP2, MYCBP2-AS1, MYCBPAP, MYCL, MYCNOS, MYD88, MYDGF, MYEF2, MYEOV, MYG1, MYH10, MYH14, MYH15, MYH2, MYH7, MYH7B, MYH9, MYH9-DT,
MYL11, MYL12-AS1, MYL12A, MYL12B, MYL2, MYL4, MYL5, MYL6, MYL6B, MYL6B-AS1, MYL7, MYL9, MYLIP, MYLK, MYLK3, MYMK, MYNN, MYO10, MYO15A, MYO15B, MYO16, MYO18A, MYO18B, MYO19, MYO1A,
MYO1B, MYO1B-AS1, MYO1C, MYO1D, MYO1E, MYO1G, MYO1H, MYO3B, MYO3B-AS1, MYO5A, MYO5B, MYO5C, MYO6, MYO7A, MYO9A, MYO9A-AS1, MYO9B, MYOCOS, MYOF, MYOM1, MYOM2, MYOM3, MYORG, MYOZ3, MYPN,
MYPOP, MYRF, MYRFL, MYRIP, MYSM1, MYT1L, MYZAP, MZF1, MZT1, MZT2A, MZT2B, N4BP2, N4BP2L2, N4BP3, NAA15, NAA16, NAA20, NAA35, NAA38, NAA40, NAA50, NAA50P2, NAA60, NAA80, NAAA,
NAALAD2, NAALADL2, NAB1, NAB2, NABP1, NABP2, NACA, NACA2, NACA4P, NACAD, NACC1, NADK, NADK2, NADSYN1, NAE1, NAF1, NAGK, NAGPA, NAIF1, NALCN, NAMPT, NAMPT-AS1, NANOG, NANOS1, NANOS3,
NANP, NANS, NAP1L1, NAP1L3, NAP1L4, NAP1L4P3, NAP1L5, NAPA, NAPB, NAPEPLD, NAPG, NAPSA, NARF, NARF-AS2, NARS1, NASP, NAT10, NAT16, NAT2, NAT9, NATD1, NAV1, NAV2, NAV2-AS3, NAV3,
NAXD, NAXE, NAXEP2, NBAS, NBDY, NBEA, NBEAL1, NBEAL2, NBN, NBPF1, NBPF11, NBPF12, NBPF15, NBPF25P, NBPF26, NBPF3, NBPF9, NBR1, NBR2, NCALD, NCAM1, NCAM1-AS2, NCAM2, NCAPD2, NCAPD2P1,
NCAPD3, NCAPG, NCAPG2, NCAPH, NCAPH2, NCBP1, NCBP2, NCBP2AS2, NCBP2L, NCBP3, NCDN, NCEH1, NCF2, NCF4, NCK1, NCK2, NCKAP1, NCKAP5L, NCKIPSD, NCLN, NCOA1, NCOA2, NCOA3, NCOA4, NCOA5,
NCOA6, NCOA7, NCOR1, NCOR2, NCR1, NCS1, NCSTN, NDC1, NDC80, NDE1, NDEL1, NDFIP1, NDFIP2, NDFIP2-AS1, NDN, NDNF, NDOR1, NDP, NDP-AS1, NDRG1, NDRG2, NDRG3, NDRG4, NDST1, NDST2,
NDST3, NDST4, NDUFA1, NDUFA10, NDUFA11, NDUFA12, NDUFA13, NDUFA2, NDUFA3, NDUFA3P2, NDUFA5, NDUFA5P3, NDUFA6, NDUFA6-DT, NDUFA7, NDUFA8P1, NDUFA9, NDUFAB1, NDUFAF1, NDUFAF3, NDUFAF4, NDUFAF5, NDUFAF6, NDUFAF7, NDUFAF8,
NDUFB1, NDUFB10, NDUFB11, NDUFB2, NDUFB2-AS1, NDUFB3, NDUFB4, NDUFB4P2, NDUFB5, NDUFB6, NDUFB7, NDUFB8, NDUFB8P1, NDUFB9, NDUFC1, NDUFC2, NDUFC2-KCTD14, NDUFS1, NDUFS2, NDUFS3, NDUFS4, NDUFS5, NDUFS6, NDUFS7, NDUFS8,
NDUFV1, NDUFV1-DT, NDUFV2, NDUFV3, NEAT1, NEB, NEBL, NECAB1, NECAB2, NECAB3, NECAP1, NECAP1P2, NECAP2, NECTIN1, NECTIN2, NECTIN3, NEDD1, NEDD4, NEDD4L, NEDD8, NEDD8-MDP1, NEDD9, NEFM, NEGR1, NEIL2,
NEIL3, NEK1, NEK10, NEK11, NEK2, NEK2-DT, NEK3, NEK4, NEK5, NEK6, NEK7, NEK8, NEK9, NELFA, NELFB, NELFCD, NELFE, NELL1, NELL2, NEMF, NEMP1, NEMP2, NEMP2-DT, NENF, NENFP3,
NEO1, NEPRO-AS1, NES, NET1, NEU1, NEU3, NEUID, NEURL1, NEURL1B, NEURL2, NEURL3, NEURL4, NEUROD1, NEUROD4, NEUROG1, NEUROG2-AS1, NEUROG3, NEXN, NEXN-AS1, NF1, NF2, NFASC, NFAT5, NFATC2, NFATC2IP,
NFATC3, NFATC4, NFE2, NFE2L1, NFE2L1-DT, NFE2L2, NFE2L3, NFIA, NFIA-AS1, NFIA-AS2, NFIB, NFIB-AS1, NFIC, NFIX, NFKB1, NFKB2, NFKBIA, NFKBIB, NFKBID, NFKBIE, NFKBIL1, NFKBIZ, NFRKB, NFS1, NFU1,
NFX1, NFXL1, NFYA, NFYB, NFYC, NGDN, NGEF, NGF, NGFR, NGLY1, NGRN, NHEG1, NHEJ1, NHERF1, NHERF2, NHLRC1, NHLRC2, NHLRC3, NHP2, NHS, NHSL1, NHSL2, NIBAN1, NIBAN2, NIBAN3,
NICN1, NICOL1, NID1, NID2, NIF3L1, NIFK, NIFK-AS1, NIM1K, NIN, NINJ1, NINJ2-AS1, NINL, NIP7, NIPA1, NIPA2, NIPAL1, NIPAL2, NIPAL4, NIPBL, NIPSNAP1, NIPSNAP2, NIPSNAP3B, NISCH, NIT2, NKAIN1,
NKAIN2, NKAIN4, NKAP, NKAPD1, NKAPP1, NKD1, NKD2, NKG7, NKILA, NKIRAS1, NKIRAS2, NKPD1, NKRF, NKTR, NKX2-1, NKX2-2, NKX2-5, NKX3-1, NKX3-2, NLE1, NLGN1, NLGN2, NLK, NLN, NLRC4,
NLRC5, NLRP1, NLRP10, NLRP12, NLRP14, NLRP2, NLRP3, NLRP6, NLRX1, NMBR, NMD3, NME1, NME1-NME2, NME2, NME3, NME4, NME5, NME6, NME7, NMNAT1, NMNAT2, NMNAT3, NMRAL1, NMRK1, NMT1,
NMT2, NMU, NNAT, NNMT, NOA1, NOAZFP, NOB1, NOC2L, NOC2LP1, NOC3L, NOC4L, NOCT, NOD1, NODAL, NOG, NOL10, NOL11, NOL12, NOL3, NOL4, NOL4L, NOL6, NOL7, NOL8, NOL9,
NOLC1, NOM1, NOMO1, NOP10, NOP14, NOP16, NOP2, NOP53, NOP56, NOP58, NOP9, NOPCHAP1, NORAD, NOS1AP, NOS2P3, NOS2P4, NOS3, NOSIP, NOSTRIN, NOTCH1, NOTCH2P1, NOTCH4, NOTUM, NOX1, NOX4,
NOX5, NOXA1, NOXO1, NPAS1, NPAS2, NPAS3, NPAS4, NPAT, NPC1, NPC2, NPDC1, NPHP3, NPHP3-ACAD11, NPHP4, NPHS1, NPIPB2, NPIPB8, NPL, NPLOC4, NPM1, NPM1P39, NPM3, NPPA-AS1, NPPB, NPR1,
NPR3, NPRL3, NPSR1-AS1, NPTN, NPTXR, NPW, NPY1R, NPY6R, NQO1, NQO1-AS1, NQO1-DT, NQO2, NQO2-AS1, NR0B2, NR1D1, NR1D2, NR1H2, NR1H3, NR1H4, NR1I3, NR2C1, NR2C2, NR2C2AP, NR2E1, NR2E3,
NR2F1, NR2F1-AS1, NR2F2, NR2F2-AS1, NR2F6, NR3C1, NR3C2, NR4A1, NR4A2, NR4A3, NR5A2, NR6A1, NRAD1, NRARP, NRAS, NRAV, NRBF2, NRBP1, NRBP2, NRDC, NRDE2, NREP, NRF1, NRG1, NRG3,
NRG4, NRIP2, NRIP3, NRIP3-DT, NRK, NRL, NRM, NRP1, NRP2, NRSN1, NRSN2, NRSN2-AS1, NRTN, NRXN1, NRXN1-DT, NRXN2, NRXN3, NSA2, NSD1, NSD2, NSD3, NSFL1C, NSG2, NSL1, NSMAF,
NSMCE1, NSMCE1-DT, NSMCE2, NSMCE3, NSMCE4A, NSMF, NSRP1, NSUN2, NSUN3, NSUN4, NSUN5, NSUN6, NT5C, NT5C1A, NT5C2, NT5C3A, NT5DC1, NT5DC2, NT5DC3, NT5DC4, NT5E, NT5M, NTAN1, NTAQ1, NTF4,
NTHL1, NTM, NTM-AS3, NTMT1, NTN1, NTN3, NTNG1, NTNG2, NTPCR, NTRAS, NTRK1, NTRK2, NTRK3, NTSR1, NUAK1, NUAK2, NUB1, NUBP1, NUBP2, NUBPL, NUCB1, NUCB1-AS1, NUCB2, NUCKS1, NUCLEOLIN,
NUDC, NUDCD1, NUDCD2, NUDCD3, NUDT1, NUDT10, NUDT12, NUDT13, NUDT15, NUDT16, NUDT16-DT, NUDT16L1, NUDT16L2P, NUDT17, NUDT18, NUDT19, NUDT19P4, NUDT21, NUDT22, NUDT3, NUDT4, NUDT5, NUDT6, NUDT7, NUDT8,
NUDT9, NUF2, NUFIP1, NUFIP2, NUGGC, NUMA1, NUMA1-AS1, NUMBL, NUP107, NUP133, NUP153, NUP155, NUP160, NUP188, NUP205, NUP210, NUP214, NUP35, NUP37, NUP42, NUP43, NUP50, NUP50-DT, NUP54, NUP58,
NUP62, NUP85, NUP88, NUP93, NUP93-DT, NUP98, NUS1, NUSAP1, NUTF2, NUTF2P6, NUTM1, NUTM2A-AS1, NUTM2B-AS1, NVL, NWD1, NXF1, NXN, NXNL2, NXPE3, NXPH1, NXPH3, NXPH4, NXT1, NXT2, NYAP1,
NYAP2, NYNRIN, NYX, OAF, OARD1, OAS2, OAS3, OASL, OAT, OAZ1, OAZ2, OAZ3, OBSCN-AS1, OBSL1, OCEL1, OCIAD1, OCIAD2, OCRL, ODAD1, ODAD3, ODAD4, ODAM, ODAPH, ODC1, ODF2,
ODF2L, ODR4, OFD1, OGA, OGDH, OGDHL, OGFOD1, OGFOD2, OGFOD3, OGFR, OGFR-AS1, OGFRL1, OGG1, OGT, OIP5, OIP5-AS1, OLA1, OLFM1, OLFM2, OLFM3, OLFML1, OLFML2A, OLFML2B, OLFML3, OLIG2,
OLMALINC, OLR1, OMA1, ONECUT1, ONECUT2, OOSP1P1, OPA1, OPA3, OPHN1, OPLAH, OPN3, OPRL1, OPRM1, OPTN, OR10J6P, OR10Q2P, OR11L1, OR13C1P, OR13C2, OR13C6P, OR1AB1P, OR2AT2P, OR2F1, OR2F2, OR2Q1P,
OR2R1P, OR4D11, OR4N5, OR51A6P, OR51B5, OR51E2, OR51T1, OR56B1, OR56B3P, OR5AZ1P, OR6D1P, OR6S1, OR7A5, OR7G1, OR8B6P, OR9G1, ORAI1, ORAI3, ORC1, ORC2, ORC3, ORC4, ORC5, ORMDL1, ORMDL3,
OS9, OSBP, OSBP2, OSBPL10, OSBPL11, OSBPL1A, OSBPL3, OSBPL5, OSBPL6, OSBPL7, OSBPL8, OSBPL9, OSCAR, OSCP1, OSER1, OSER1-DT, OSGEPL1, OSGEPL1-AS1, OSGIN1, OSGIN2, OSMR, OST4, OSTC, OSTF1, OSTM1,
OTOP2, OTUB1, OTUB2, OTUD1, OTUD3, OTUD4, OTUD5, OTUD6B, OTUD6B-AS1, OTUD7A, OTUD7B, OTULIN, OTULIN-DT, OTULINL, OTX1, OTX2, OVCA2, OVOL1, OVOL1-AS1, OVOL2, OVOS2P, OXA1L, OXA1L-DT, OXCT1, OXGR1,
OXLD1, OXNAD1, OXR1, OXSM, OXSR1, OXTR, P2RX4, P2RX5, P2RX5-TAX1BP3, P2RX6, P2RY12, P2RY14, P2RY2, P2RY6, P2RY8, P3H1, P3H2, P3H2-AS1, P3H3, P3H4, P3R3URF, P3R3URF-PIK3R3, P4HA1, P4HA2, P4HA3,
P4HB, P4HTM, PA2G4, PAAF1, PABIR1, PABIR2, PABPC1, PABPC1L, PABPC4, PABPN1, PACC1, PACRG, PACRG-AS1, PACRGL, PACS1, PACS2, PACSIN1, PACSIN2, PACSIN3, PADI1, PADI2, PADI6, PAF1, PAFAH1B1, PAFAH1B2,
PAFAH1B3, PAFAH2, PAG1, PAGE5, PAH, PAICS, PAIP1, PAIP1P1, PAIP2, PAIP2B, PAK1, PAK1IP1, PAK2, PAK4, PALB2, PALD1, PALLD, PALM, PALM2, PALM2AKAP2, PALM3, PALMD, PALS1, PALS2, PAM,
PAM16, PAMR1, PAN2, PAN3, PANDAR, PANK1, PANK1-AS1, PANK2, PANK3, PANK4, PANX1, PANX2, PAOX, PAPLN, PAPOLA, PAPPA, PAPPA2, PAPSS1, PAPSS2, PAQR3, PAQR4, PAQR8, PAQR9, PAQR9-AS1, PARAIL,
PARD3, PARD3B, PARD6A, PARD6B, PARG, PARGP1, PARK7, PARL, PARM1-AS1, PARN, PARP1, PARP10, PARP11, PARP12, PARP14, PARP15, PARP16, PARP2, PARP3, PARP4, PARP8, PARP9, PARPBP, PARS2, PART1,
PARVA, PARVG, PASK, PATJ, PATL1, PATL1-DT, PATL2, PATZ1, PAWR, PAWRP1, PAX1, PAX2, PAX5, PAX6, PAX8, PAX8-AS1, PAX9, PAXBP1, PAXBP1-AS1, PAXIP1, PAXIP1-DT, PBDC1, PBLD, PBRM1, PBX1,
PBX1-AS1, PBX2, PBX3, PC, PCAT19, PCAT7, PCBD1, PCBD2, PCBP1, PCBP1-AS1, PCBP2, PCBP3, PCBP4, PCCA, PCCB, PCDH1, PCDH10, PCDH10-DT, PCDH12, PCDH15, PCDH17, PCDH19, PCDH7, PCDH8, PCDH9,
PCDHA11, PCDHA12, PCDHA4, PCDHAC2, PCDHB11, PCDHB13, PCDHB16, PCDHB3, PCDHB5, PCDHB7, PCDHB8, PCDHGA1, PCDHGA10, PCDHGA11, PCDHGA2, PCDHGA5, PCDHGB7, PCDHGB9P, PCDHGC3, PCDHGC5, PCED1A, PCED1B, PCED1B-AS1, PCF11, PCGEM1,
PCGF1, PCGF2, PCGF3, PCGF3-AS1, PCGF5, PCGF6, PCID2, PCIF1, PCK1, PCK2, PCLAF, PCLO, PCM1, PCMT1, PCMTD1, PCMTD2, PCNA, PCNP, PCNT, PCNX1, PCNX2, PCNX3, PCNX4, PCNX4-DT, PCOLCE,
PCP4, PCSK1, PCSK2, PCSK4, PCSK5, PCSK6, PCSK7, PCTP, PCYOX1, PCYOX1L, PCYT1A, PCYT1B, PCYT2, PDAP1, PDCD10, PDCD11, PDCD1LG2, PDCD2, PDCD2L, PDCD4, PDCD5, PDCD6, PDCD6IP, PDCD6IPP1, PDCD6IPP2,
PDCD7, PDCL, PDCL3, PDE11A, PDE1A, PDE1C, PDE2A, PDE2A-AS1, PDE3A, PDE3B, PDE4A, PDE4B, PDE4C, PDE4D, PDE4D-AS1, PDE4DIP, PDE4DIPP6, PDE5A, PDE6B, PDE6D, PDE7A, PDE7B, PDE7B-AS1, PDE8A, PDE9A,
PDF, PDGFA, PDGFA-DT, PDGFB, PDGFC, PDGFD, PDGFRA, PDGFRB, PDGFRL, PDHB, PDHX, PDIA3, PDIA4, PDIA5, PDIA6, PDIK1L, PDK1, PDK2, PDK3, PDK4, PDLIM1, PDLIM2, PDLIM3, PDLIM4, PDLIM5,
PDLIM7, PDP1, PDP2, PDPK1, PDPN, PDPR, PDPR2P, PDRG1, PDS5A, PDS5B, PDSS1, PDSS2, PDXDC1, PDXDC2P, PDXDC2P-NPIPB14P, PDXK, PDXP, PDXP-DT, PDYN-AS1, PDZD2, PDZD7, PDZD8, PDZD9, PDZK1, PDZK1IP1,
PDZPH1P, PDZRN3, PDZRN4, PEAK1, PEAK3, PEBP1, PEBP4, PECAM1, PECR, PEDS1, PEDS1-UBE2V1, PEF1, PEG10, PELATON, PELI1, PELI3, PELO-AS1, PELP1, PELP1-DT, PEMT, PENK, PENK-AS1, PEPD, PER1, PER2,
PERM1, PERP, PES1, PET100, PET117, PEX1, PEX10, PEX11A, PEX11B, PEX11G, PEX12, PEX13, PEX14, PEX19, PEX2, PEX26, PEX3, PEX39, PEX5, PEX5L, PEX7, PFAS, PFDN1, PFDN4, PFDN5,
PFDN6, PFKFB2, PFKFB3, PFKFB3-AS1, PFKFB4, PFKM, PFKP, PFKP-DT, PFN1, PFN2, PFN4, PGAM1, PGAM1P5, PGAM2, PGAM5, PGAP1, PGAP2, PGAP3, PGAP4, PGAP6, PGBD1, PGBD2, PGBD4, PGBD5, PGC,
PGCKA1, PGD, PGGHG, PGGT1B, PGK1, PGLS, PGLS-DT, PGLYRP2, PGM1, PGM2, PGM2L1, PGM3, PGM5P2, PGM5P3-AS1, PGM5P4-AS1, PGP, PGPEP1, PGPEP1L, PGR, PGRMC1, PGRMC2, PGS1, PHACTR1, PHACTR2, PHACTR3,
PHACTR4, PHAF1, PHAX, PHB1, PHB2, PHC1, PHC2, PHC3, PHETA1, PHEX-AS1, PHF1, PHF10, PHF11, PHF12, PHF13, PHF14, PHF19, PHF2, PHF20, PHF20L1, PHF21A, PHF21B, PHF23, PHF24, PHF3,
PHF5A, PHF6, PHF7, PHF8, PHGDH, PHIP, PHKA2, PHKB, PHKG1, PHKG2, PHLDA1, PHLDA2, PHLDA3, PHLDB1, PHLDB2, PHLDB3, PHLPP1, PHLPP2, PHOSPHO1, PHOSPHO2, PHOX2A, PHOX2B, PHPT1, PHRF1, PHTF1,
PHTF2, PHYH, PHYHD1, PHYHIP, PHYHIPL, PHYKPL, PI16, PI4K2A, PI4K2B, PI4KA, PIANP, PIAS1, PIAS2, PIAS3, PIAS4, PIBF1, PICALM, PICART1, PICK1, PIDD1, PIERCE1, PIERCE2, PIEZO1, PIF1, PIGA,
PIGB, PIGBOS1, PIGC, PIGF, PIGG, PIGH, PIGK, PIGL, PIGM, PIGN, PIGO, PIGO-AS1, PIGP, PIGQ, PIGR, PIGS, PIGT, PIGU, PIGV, PIGW, PIGX, PIGZ, PIH1D1, PIH1D2, PIK3AP1,
PIK3C2A, PIK3C2B, PIK3C2G, PIK3C3, PIK3CA, PIK3CA-DT, PIK3CB, PIK3CD, PIK3CD-AS2, PIK3CG, PIK3IP1, PIK3R1, PIK3R2, PIK3R3, PIK3R4, PIK3R5, PIKFYVE, PILRA, PIM1, PIM2, PIM3, PIMREG, PIN1, PIN1-DT, PINK1,
PIP4K2A, PIP4K2B, PIP4K2C, PIP4P1, PIP4P2, PIP5K1A, PIP5K1B, PIP5K1C, PIP5KL1, PIPOX, PIR, PIRAT1, PISD, PITHD1, PITPNA, PITPNA-AS1, PITPNC1, PITPNM1, PITPNM2, PITPNM2-AS1, PITPNM3, PITRM1, PITX1, PITX1-AS1, PITX2,
PITX3, PIWIL2, PIWIL4, PIWIL4-AS1, PJA2, PJVK, PKD1, PKD1L1, PKD1L2, PKD1P6, PKD2, PKD2L2, PKDCC, PKHD1, PKHD1L1, PKIA, PKIA-AS1, PKIB, PKIG, PKLR, PKM, PKMYT1, PKN1, PKN2, PKN3,
PKNOX1, PKP1, PKP2, PKP3, PKP4, PKP4-AS1, PLA2G12A, PLA2G12B, PLA2G15, PLA2G4B, PLA2G4C, PLA2G4E-AS1, PLA2G4F, PLA2G6, PLA2G7, PLA2R1, PLAA, PLAAT1, PLAAT3, PLAAT5, PLAC1, PLAC8, PLAC9, PLAC9P1, PLAG1,
PLAGL1, PLAGL2, PLAT, PLAU, PLAUR, PLB1, PLBD1, PLBD2, PLCB1-IT1, PLCB2, PLCB3, PLCB4, PLCD1, PLCD4, PLCG1, PLCG1-AS1, PLCH1, PLCL1, PLCL2, PLCXD1, PLCXD2, PLD1, PLD2, PLD3, PLD6,
PLEC, PLEK2, PLEKHA1, PLEKHA2, PLEKHA3, PLEKHA4, PLEKHA6, PLEKHA7, PLEKHA8, PLEKHA8P1, PLEKHB1, PLEKHB2, PLEKHD1, PLEKHF1, PLEKHF2, PLEKHG1, PLEKHG2, PLEKHG3, PLEKHG4, PLEKHG4B, PLEKHG5, PLEKHG6, PLEKHG7, PLEKHH1, PLEKHH2,
PLEKHH3, PLEKHJ1, PLEKHM1, PLEKHM3, PLEKHO1, PLEKHO2, PLEKHS1, PLG, PLGRKT, PLIN1, PLIN2, PLIN3, PLK1, PLK2, PLK3, PLK4, PLLP, PLOD1, PLOD2, PLOD3, PLPBP, PLPP1, PLPP2, PLPP3, PLPP4,
PLPP5, PLPP6, PLPPR1, PLPPR5, PLRG1, PLS1, PLS3, PLS3-AS1, PLSCR1, PLSCR2, PLSCR3, PLSCR4, PLTP, PLVAP, PLXDC1, PLXDC2, PLXNA1, PLXNA2, PLXNB1, PLXNB2, PLXNB3, PLXNC1, PLXND1, PMAIP1, PMEL,
PMEPA1, PMF1, PMF1-BGLAP, PMFBP1, PML, PMP22, PMPCA, PMPCB, PMS1, PMS2, PMS2CL, PMS2P3, PMS2P4, PNCK, PNISR, PNKD, PNKP, PNMA1, PNMA2, PNMA8A, PNMT, PNN, PNO1, PNP, PNPLA1,
PNPLA2, PNPLA3, PNPLA4, PNPLA5, PNPLA6, PNPLA7, PNPLA8, PNPO, PNPT1, PNRC1, PNRC2, POC1A, POC1B-GALNT4, POC5, PODXL2, POFUT1, POFUT2, POFUT3, POFUT4, POGK, POGLUT1, POGLUT2, POGLUT3, POGZ, POLA1,
POLA2, POLB, POLD1, POLD2, POLD3, POLD4, POLDIP2, POLDIP3, POLE, POLE2, POLE3, POLE4, POLE4P1, POLG, POLG-DT, POLG2, POLH, POLI, POLK, POLL, POLM, POLN, POLQ, POLR1A, POLR1B,
POLR1C, POLR1E, POLR1F, POLR1G, POLR1H, POLR1HASP, POLR2B, POLR2C, POLR2D, POLR2E, POLR2F, POLR2F-AS1, POLR2G, POLR2H, POLR2I, POLR2J, POLR2J3-UPK3BL2, POLR2J4, POLR2L, POLR2LP1, POLR2M, POLR3A, POLR3B, POLR3C, POLR3D,
POLR3E, POLR3F, POLR3G, POLR3H, POLRMT, POM121, POM121C, POM121L2, POMC, POMGNT1, POMGNT2, POMK, POMP, POMT1, POMT2, PON2, PON3, POP1, POP4, POP5, POP7, POPDC2, POPDC3, POR, POT1,
POTEF, POU2AF1, POU2F1, POU2F3, POU3F1, POU3F2, POU4F1, POU6F1, POU6F2, PPA1, PPA2, PPAN, PPAN-P2RY11, PPARA, PPARD, PPARG, PPARGC1A, PPARGC1B, PPAT, PPATP1, PPBP, PPBPP2, PPCDC, PPCS, PPDPF,
PPEF1, PPFIA1, PPFIA2, PPFIA3, PPFIA4, PPFIBP1, PPFIBP2, PPHLN1, PPIA, PPIAP68, PPIB, PPIC, PPID, PPIE, PPIF, PPIG, PPIH, PPIL1, PPIL2, PPIL3, PPIL4, PPIL6, PPIP5K2, PPM1A, PPM1B,
PPM1D, PPM1E, PPM1F, PPM1G, PPM1H, PPM1J, PPM1K, PPM1K-DT, PPM1L, PPM1M, PPM1N, PPME1, PPOX, PPP1CA, PPP1CB, PPP1CC, PPP1R10, PPP1R10P1, PPP1R11, PPP1R12A, PPP1R12A-AS1, PPP1R12B, PPP1R12C, PPP1R13B, PPP1R13B-DT,
PPP1R13L, PPP1R14B, PPP1R14B-AS1, PPP1R14C, PPP1R15A, PPP1R15B, PPP1R16A, PPP1R16B, PPP1R18, PPP1R1C, PPP1R2, PPP1R21, PPP1R26-AS1, PPP1R35, PPP1R37, PPP1R3A, PPP1R3B, PPP1R3C, PPP1R3D, PPP1R3E, PPP1R3F, PPP1R42, PPP1R7, PPP1R8, PPP1R9A,
PPP1R9B, PPP2CA, PPP2CB, PPP2R1A, PPP2R1B, PPP2R2A, PPP2R2B, PPP2R2B-IT1, PPP2R2C, PPP2R2D, PPP2R3A, PPP2R3B, PPP2R3C, PPP2R5A, PPP2R5B, PPP2R5C, PPP2R5CP, PPP2R5E, PPP3CB, PPP3CB-AS1, PPP3CC, PPP3R1, PPP4R1, PPP4R2, PPP4R3A,
PPP4R3B, PPP4R3B-DT, PPP4R4, PPP5C, PPP5D1P, PPP6C, PPP6R1, PPP6R2, PPP6R3, PPRC1, PPT1, PPT2, PPT2-EGFL8, PPTC7, PPWD1, PRAC2, PRADC1, PRAF2, PRAG1, PRAME, PRAME-AS, PRANCR, PRB2, PRC1, PRC1-AS1
